Organism: Rattus norvegicus
Source: miEAA, GO Annotations indirect mature

microRNAs (1):
rno-let-7d-5p

microRNA set: regulation of neurotransmitter secretion (GO:0046928)
